# myotome development (GO:0061055)

Organism: Danio rerio
Source: FishEnrichr library GO Biological Process GeneRIF Predicted zscore
Set type: genes predicted for the term from their co-expression with genes already linked to it

Genes (96):
- tfap2c (transcription factor AP-2 gamma (activating enhancer binding protein 2 gamma))
- foxa3 (forkhead box A3)
- cdkn1ca (cyclin dependent kinase inhibitor 1Ca)
- lama1 (laminin subunit alpha 1)
- gata6 (GATA binding protein 6)
- fzd7a (frizzled class receptor 7a)
- olig4 (oligodendrocyte transcription factor 4)
- gar1 (GAR1 ribonucleoprotein)
- crabp2a (cellular retinoic acid binding protein 2, a)
- gli2a (GLI family zinc finger 2a)
- crabp2b (cellular retinoic acid binding protein 2, b)
- foxc1a (forkhead box C1a)
- gata5 (GATA binding protein 5)
- rarab (retinoic acid receptor, alpha b)
- cemip2 (cell migration inducing hyaluronidase 2)
- cyp26a1 (cytochrome P450 family 26 subfamily A member 1)
- vclb (vinculin b)
- wnt3a (wingless-type MMTV integration site family, member 3A)
- fbn3 (fibrillin 3)
- etv4 (ETS variant transcription factor 4)
- unc45b (unc-45 myosin chaperone B)
- hmcn2 (hemicentin 2)
- dpy30 (dpy-30 histone methyltransferase complex regulatory subunit)
- fabp2 (fatty acid binding protein 2, intestinal)
- fgfr1a (fibroblast growth factor receptor 1a)
- greb1 (growth regulating estrogen receptor binding 1)
- smo (smoothened, frizzled class receptor)
- dlc (deltaC)
- hoxd4a (homeobox D4a)
- ephb4b (eph receptor B4b)
- ajuba (ajuba LIM protein)
- alcamb (activated leukocyte cell adhesion molecule b)
- arf1 (ARF GTPase 1)
- gpc4 (glypican 4)
- pes1 (pescadillo ribosomal biogenesis factor 1)
- frem1b (Fras1 related extracellular matrix 1b)
- dlx3b (distal-less homeobox 3b)
- prdm1a (PR domain containing 1a, with ZNF domain)
- hoxc9a (homeobox C9a)
- myf5 (myogenic factor 5)
- her1 (hairy-related 1)
- ism1 (isthmin 1)
- nom1 (nucleolar protein with MIF4G domain 1)
- wls (Wnt ligand secretion mediator)
- yap1 (Yes1 associated transcriptional regulator)
- fgf3 (fibroblast growth factor 3)
- hes3 (hes family bHLH transcription factor 3)
- amotl2a (angiomotin like 2a)
- nop10 (NOP10 ribonucleoprotein homolog (yeast))
- grhl1 (grainyhead like transcription factor 1)
- jam3b (junctional adhesion molecule 3b)
- nog1 (noggin 1)
- cdh2 (cadherin 2, type 1, N-cadherin (neuronal))
- selenoh (selenoprotein H)
- ryk (receptor like tyrosine kinase)
- rock2a (rho-associated, coiled-coil containing protein kinase 2a)
- lamb1a (laminin subunit beta 1a)
- wnt5b (wingless-type MMTV integration site family, member 5b)
- nkx2.7 (NK2 transcription factor related 7)
- col18a1a (collagen type XVIII alpha 1 chain a)
- hoxb1a (homeobox B1a)
- ripply1 (ripply transcriptional repressor 1)
- fgf4 (fibroblast growth factor 4)
- plod1a (procollagen-lysine, 2-oxoglutarate 5-dioxygenase 1a)
- fgf8a (fibroblast growth factor 8a)
- meox1 (mesenchyme homeobox 1)
- met (MET proto-oncogene, receptor tyrosine kinase)
- prdm5 (PR domain containing 5)
- ybx1 (Y box binding protein 1)
- hspb1 (heat shock protein family B (small) member 1)
- dld (deltaD)
- sulf1 (sulfatase 1)
- prickle1a (prickle homolog 1a)
- cers2b (ceramide synthase 2b)
- sox21a (SRY-box transcription factor 21a)
- selenon (selenoprotein N)
- igf2bp1 (insulin like growth factor 2 mRNA binding protein 1)
- msgn1 (mesogenin 1)
- her8a (hairy-related 8a)
- fbl (fibrillarin rRNA 2'-O-methyltransferase)
- apela (apelin receptor early endogenous ligand)
- gli2b (GLI family zinc finger 2b)
- net1 (neuroepithelial cell transforming 1)
- inppl1a (inositol polyphosphate phosphatase like 1a)
- foxa2 (forkhead box A2)
- cdx4 (caudal type homeobox 4)
- dmd (dystrophin)
- rax (retina and anterior neural fold homeobox)
- pard6gb (par-6 family cell polarity regulator gamma b)
- utp25 (UTP25 small subunit processor component)
- akt2 (AKT serine/threonine kinase 2)
- sec31a (SEC31 homolog A, COPII coat complex component)
- panx1a (pannexin 1a)
- sp9 (sp9 transcription factor)
- slc16a1b (solute carrier family 16 member 1b)
- efnb2b (ephrin B2b)
